Pathway: Fructosuria
Species: Mus musculus
Database: PathWhiz, Enrichment Map gene sets
Identifier: PW121881
Note: members projected from human orthologs

Genes (6):
Aldoc, Aldob, Pfkm, Hk1, Tpi1, Fbp2
